# SNU626 CENTRAL NERVOUS SYSTEM

Organism: Homo sapiens
Source: Enrichr library Cancer Cell Line Encyclopedia
Set type: genes highly expressed in a cancer cell line relative to other lines
Resource: https://portals.broadinstitute.org/ccle/home

Genes (142):
SEPTIN4 A2M ABCA8 ACOT11 ADAMTSL3 AMPH ANKRD45 ANKUB1 BANF2 C14orf180 C2 C2orf80 C7orf57 CA3 CA7 CADM3 CCDC160 CCDC185 CDH23 CDO1 CFAP100 CFAP126 CHD5 CHMP5 CMKLR2
CNN1 CNPY1 COL21A1 CPA1 CRB2 CXCL11 DCHS2 DCLK2 DDO DIRAS2 DMRTA2 DNAI1 DOK5 ELMOD1 ELN ELSPBP1 EN1 EN2 EPCIP FABP7 FAT3 FNDC7 GALNT16 GAS6-DT GBP1P1
GFAP GPM6A GRIA1 HIP1 HOTAIR INS IQCF3 ITGA7 KCNA10 KCNMB1 KCNQ1DN KIF25-AS1 KLF17 KSR1 LCN1 LILRA4 LILRB5 LOC100130548 LOC100505659 LOC100506421 LOC100506425 LOC100506553 LOC100506725 LOC100507024 LOC100507218
LOC100652965 LOC150568 LOC221122 LOC255480 LOC283547 LOC643733 LOC645321 LPL LRRN1 LRTM2 MAP1A MAP1LC3C MEGF10 METTL21C MIR9-2HG MTSS2 MTTP MYH2 NEXMIF NMUR1 NR2E1 NXPH2 OLFML1 PCDHB17P PCDHB4
PCDHB7 PCDHGB6 PIPOX POU3F2 POU3F4 POU6F2 PRDM12 RARRES2 REEP2 RFX4 RGS5 RMDN2 RNF112 SCN4B SH3BGR SLC16A11 SLC25A18 SLC47A2 SNCAIP SPARCL1 SPEG SSC5D SYNDIG1 TAC4 TBX5
TEKT3 TEX26 TM6SF2 TMEM108 TMEM255A TMEM270 TMEM52B TMPRSS3 TNXB TRBV24-1 TRIL TRPC3 VTN WFDC10A ZDHHC15 ZNF536 ZNF541
